Transcription factor: Zfp668 (zinc finger protein 668)
Species: Mus musculus
Database: DoRothEA, low-confidence levels D and E
Confidence scale: A (highest, curated) to E (lowest, predicted from motifs or co-expression)

Confidence E, positive mode of regulation (508):
Lamtor2, Spsb2, Tmem127, Atp13a2, Ssna1, Ccdc134, Cope, Mcoln1, Rnf121, Atp6v0d1, Ap2m1, Rptor, Nudt22, Pla2g15, Ap2a1, Plin3, Sfxn5, Amacr, Surf6, Inka1, Aknad1, Slc35b2, Nutf2, Nacc1, Psmd3,
Cptp, Llgl1, Plbd2, Pcna, Plcb3, Zfp628, Nosip, Wrap53, Psen2, Mettl13, Nlrx1, Pusl1, Evi5l, Dclre1b, Dnmt1, Loxl1, Nudt1, Zfp526, Clptm1, Rabif, Tada3, Med16, Thoc6, Mrps12, Dag1,
Opa3, Slc35a4, Tigd5, Zc3h7b, E2f4, Dcps, Fam174c, Alg1, Cyb561a3, Pold1, Hectd3, Trim47, Gas2l1, Tuba1a, Zbtb7a, Mrps34, Zfp786, Pop7, Mul1, St3gal2, Tssc4, Esyt1, Psmd1, Vma12, Ttc7,
Mfsd12, Fzd2, Pgap6, Tmem250, Nutf2-ps1, Alg3, Ccm2, Cdk2ap1, Mon1a, Nsun5, Nt5dc2, Brms1, Grb2, Tfpt, Riox1, Stip1, Tm9sf1, Pnpla6, Pgp, Vcp, Grwd1, Wiz, Ip6k1, Med19, Bap1,
Fadd, Psmg3, Mcrs1, Septin9, Ehmt1, Tpd52l2, Srcap, Chmp7, Hps6, Aurkaip1, Ap3d1, Msrb1, Ndufs8, Snapc2, Trpv2, Ufsp1, Elp6, Tmem39b, Tbc1d10b, Gpr137, Cops6, Coa7, B4galt2, Hps1, Ppp6r1,
Mtx1, Chmp1a, Exosc4, Irf2bp1, Ptpa, Galk1, Adrm1, Mrpl58, Scap, Ap1b1, Pfn1, Ncdn, Scrib, Ccdc97, Dhx37, Ppp1r9b, Alg12, Trim35, Zfp219, Farsa, Rab35, Emc8, Ipo13, Asb6, Cstf2,
Ints15, Polr3h, Stoml1, G6pd2, Cuedc2, Psma4, Arpc1b, Vac14, Ogdh, Rer1, Ykt6, Wdr46, Sf3b4, Kctd5, Tmed3, Slc25a19, Hspbp1, Tcof1, Kctd11, Dctn5, Snx11, Snrpc, Rgs19, Limk1, Ccdc137,
Coro1b, Plod3, Htt, Lrrc47, Rrp36, Cgref1, Pdxp, 5730409E04Rik, Zfp574, Yipf2, Ahnak2, Lyl1, Trub2, Shkbp1, Prrc2a, Fbxl19, Slc27a4, Pepd, Slc10a3, Thap1, Elovl1, Rnh1, Capn1, Noc2l, Ctns,
Trappc1, Gpx1, Wrnip1, Colgalt1, Tsr3, Nf2, Scyl1, Slc35c1, Rnf26, Tcf3, Prmt2ip, C2cd2l, Slc38a10, Ccdc51, Dok4, Abcd1, G6pdx, Polr2g, Pheta2, Elac2, Nelfb, Klhl25, Scamp4, Pkm, Mob3a,
Zfp64, Senp3, Nif3l1, Rabep2, Gpkow, Pip5k1c, Emc10, Irak1, Cdc123, Mrps11, Slc39a3, 2310022A10Rik, Gps1, Psmc4, Brat1, Map7d1, Fam32a, Jmjd8, Nup62, Plec, Smarca4, Thap11, Dpp9, Rhbdd3, Rexo1,
Mrps17, Sdf4, Keap1, Xxylt1, Scamp2, B3galt6, Ube2j2, Urod, Apeh, Smpd1, Slc4a1ap, Gpc1, 2510039O18Rik, Zfp646, Grn, Maz, Chst12, Ubtf, Ppp1ca, Tmem115, Zfp553, Paqr4, Rcc1l, Traf7, Slc35b4,
Pop4, Slc52a2, Ubl4a, Ankrd13b, Commd5, Man2b1, Ndufs6, Trappc14, Rpusd1, Emc6, Sphk2, Snph, Gpaa1, Ccnq, Elp5, Tmem129, Cfl1, Lsm4, Psmb6, Chst14, Prcc, Erc1, Raver1, 6430548M08Rik, Eri3,
Zdhhc12, Tbcb, Cops7a, Hcfc1, Vopp1, Pitpnm1, Usp5, Nrbp1, Dnaaf5, Carm1, Brf2, Slc61a1, Copg1, Gnpda1, Ctdp1, Fibp, Get3, Puf60, Atic, Ankrd52, Dbn1, Tmem223, Smg5, Zfand5, Coasy,
Porcn, Phf23, Urm1, Lrfn3, Mad1l1, Adprs, Abcb8, B9d2, Ap1m1, Slx9, Lmna, Yif1b, Rbm42, S100a6, Ncln, Txlna, Hmbs, Mark2, Glb1, Cog2, Eef2kmt, Rundc1, Polr2e, Zfp408, Dolpp1,
Tor1b, Mrm2, Rnf220, Cbr1, Prr12, Zmat5, Glrx3, Brpf1, Gipc1, Eif4e2, Sac3d1, Dhx30, Ccdc124, Map1s, Alkbh4, Dusp14, Slc25a11, Cnp, Trp53rkb, Cenpb, Snf8, Bloc1s3, Slc38a12, Dda1, Isoc2b,
Gprc5a, Entrep3, Ckap4, Dnm2, Zc3h4, Gorasp2, Zfp469, D17H6S53E, Arhgef18, Ddx49, Dpp3, Zbtb45, Rps6ka4, Lrwd1, Eif6, Mtg2, Akt1s1, Ftsj3, Trp53rka, Atxn7l3, Toe1, Smarcb1, Slc39a13, Tradd, Dtymk,
Ints5, Pheta1, Vps18, Lasp1, Dmac2, Lrfn4, Txlng, Actl10, Sirt6, Hgh1, Timm29, Zfp689, Rita1, Tnfaip8l1, Ipo9, Kctd21, Adgre5, Dnajc11, Cdk5, Tbl3, Rab8a, Ctdnep1, Itga3, Snx17, Mcat,
Mbd3, Cuedc1, Fiz1, Ccdc102a, Nme2, Apex2, Exo5, Aldh16a1, Psmb5, Pcnx3, 2210016L21Rik, Nkiras2, Ehd1, Fam222b, Szrd1, Dohh, Tmem203, Armc6, Armc5, Fbxw9, 5031439G07Rik, Ppp5c, Fbxw5, Mpdu1, Pgam1,
Timm22, Cyren, Fuca2, Wdr5, Slc12a9, Lmnb2, Tbc1d9b, Cdca4, Slc4a2, Slc38a7, Sh2d4a, Cd276, Timm50, Nmt1, Scaf1, Ccar2, Twf2, Nabp2, Taok2, Mrps23, Isoc2a, Smg9, Gemin7, Poglut2, Acot7,
Armc7, Zdhhc24, Bad, Micall1, Psmd2, Slc35e4, Tor2a, Uqcc3, Mpg, Snx12, Znhit2, Ap5s1, Orai1, Ube2l3, Bcl9l, G6pc3, Clpp, Med22, Spryd3, Tubg1, Scamp3, Actr1a, P3h4, Atg9a, Ctsz,
Nme6, Psmd9, Ptpmt1, Golga3, Itgb5, Icmt, Ccdc142, Ric8a
